Organism: Homo sapiens
Source: Enrichr library Virus-Host PPI P-HIPSTer 2020
Set type: human proteins that interact, or are predicted to interact, with a virus or viral protein
Resource: http://phipster.org/

Genes (29):
- GLYATL2 (glycine-N-acyltransferase like 2)
- YWHAQ (tyrosine 3-monooxygenase/tryptophan 5-monooxygenase activation protein theta)
- TARS1 (threonyl-tRNA synthetase 1)
- FN1 (fibronectin 1)
- YWHAZ (tyrosine 3-monooxygenase/tryptophan 5-monooxygenase activation protein zeta)
- BRCA1 (BRCA1 DNA repair associated)
- EZR (ezrin)
- YWHAG (tyrosine 3-monooxygenase/tryptophan 5-monooxygenase activation protein gamma)
- ATM (ATM serine/threonine kinase)
- STAT3 (signal transducer and activator of transcription 3)
- YWHAE (tyrosine 3-monooxygenase/tryptophan 5-monooxygenase activation protein epsilon)
- YWHAB (tyrosine 3-monooxygenase/tryptophan 5-monooxygenase activation protein beta)
- RAD23B (RAD23 nucleotide excision repair protein B)
- PSMD4 (proteasome 26S subunit ubiquitin receptor, non-ATPase 4)
- GRB2 (growth factor receptor bound protein 2)
- SUMO1 (small ubiquitin like modifier 1)
- SRC (SRC proto-oncogene, non-receptor tyrosine kinase)
- SIRT1 (sirtuin 1)
- PTS (6-pyruvoyltetrahydropterin synthase)
- RPS20 (ribosomal protein S20)
- RPS2 (ribosomal protein S2)
- ELAVL1 (ELAV like RNA binding protein 1)
- BAG3 (BAG cochaperone 3)
- SQSTM1 (sequestosome 1)
- UNG (uracil DNA glycosylase)
- STAT1 (signal transducer and activator of transcription 1)
- NPM1 (nucleophosmin 1)
- SUMO2 (small ubiquitin like modifier 2)
- HNRNPK (heterogeneous nuclear ribonucleoprotein K)

Gene set: Human betaherpesvirus 7 uracil-DNA glycosylase (gene: U81)
